GO term: positive regulation of synaptic vesicle endocytosis
Species: Canis lupus familiaris
Database: Gene Ontology annotations
Description: Any process that activates or increases the frequency, rate or extent of synaptic vesicle endocytosis.
Identifier: GO:1900244
Synonyms: up regulation of synaptic vesicle endocytosis; up-regulation of synaptic vesicle endocytosis; upregulation of synaptic vesicle endocytosis
Parent terms: is a positive regulation of endocytosis; is a regulation of synaptic vesicle endocytosis; is a positive regulation of synaptic vesicle recycling
Regulates: positively regulates synaptic vesicle endocytosis
Aspect: biological process
Evidence codes: IEA electronic annotation

Genes annotated directly (2):
- TOR1A (torsin family 1 member A): involved in, IEA
- NLGN1 (neuroligin 1): involved in, IEA
